microRNA set: vesicle-mediated transport to the plasma membrane (GO:0098876)
Species: Homo sapiens
Database: miEAA, GO Annotations indirect mature

microRNAs (1):
- hsa-miR-3662
